Organism: Bos taurus
Source: Gene Ontology annotations
Aspect: biological process
Evidence codes: IEA electronic annotation

Genes annotated directly: involved in, IEA (4):
BMPR2, ACVRL1, PROX1, PROX2

GO term: lymphatic endothelial cell differentiation
The process in which a venous blood vessel endothelial cell acquires specialized features of a lymphatic vessel endothelial cell, a thin flattened cell that lines the inside surfaces of lymph vessels.
Identifier: GO:0060836
Parent terms: is a endothelial cell differentiation; part of lymph vessel development
Child terms with annotated genes: lymphatic endothelial cell fate commitment (1)
